GO term: regulation of acetylcholine uptake
Species: Rattus norvegicus
Database: Gene Ontology annotations
Description: Any process that modulates the frequency, rate or extent of the directed movement of the neurotransmitter acetylcholine into a cell.
Identifier: GO:0051631
Synonyms: regulation of acetylcholine import
Parent terms: is a regulation of amine transport
Regulates: regulates acetylcholine uptake
Aspect: biological process
Evidence codes: IDA direct assay; IEA electronic annotation; ISO sequence orthology

Genes annotated directly (1):
- Slc17a8 (solute carrier family 17 member 8): involved in, IDA PMID:18278042; IEA; ISO
